GO term: zygotic specification of dorsal/ventral axis
Species: Rattus norvegicus
Database: Gene Ontology annotations
Description: The specification of the dorsal/ventral axis of the embryo, through the products of genes expressed in the zygote.
Identifier: GO:0007352
Parent terms: is a embryonic axis specification; is a dorsal/ventral axis specification
Aspect: biological process
Evidence codes: IEA electronic annotation; ISO sequence orthology

Genes annotated directly (2):
- Smad2 (SMAD family member 2): involved in, ISO
- Smad6 (SMAD family member 6): involved in, IEA; ISO
